Doctor diagnosed angina 6150 2
Homo sapiens, Enrichr library UK Biobank GWAS v1

Set type: genes mapped to variants associated with a trait
Resource: https://www.ukbiobank.ac.uk/tag/gwas/

Genes (23):
COL4A1, HDAC9, CDKN2B, PCSK9, NTRK3, APOE, HHIPL2, FES, ADAMTS7, IL1RAPL1, EDNRA, ZNF652, PHACTR1, TCF21, IGF2R, MRPS6, PDGFD, CELSR2, LPA, LPL, FURIN, ABI3, STEAP1B
